Relations of Homo sapiens HRH4 in MSigDB transcription factor motif sets, through Pathway Commons

HRH4 has its expression controlled by ETS2; MYB.